Organism: Mus musculus
Source: Alliance of Genome Resources disease annotations
Evidence codes: IEA electronic annotation

Associated genes (18):
- Itpr1 (inositol 1,4,5-trisphosphate receptor 1): marker via orthology, IEA based on Itpr1 (Rno)
- Il18 (interleukin 18): marker via orthology, IEA based on Il18 (Rno)
- Apob (apolipoprotein B): marker via orthology, IEA based on APOB (Hsa)
- Acsl3 (acyl-CoA synthetase long-chain family member 3): implicated via orthology, IEA based on ACSL3 (Hsa)
- Abcc8 (ATP-binding cassette, sub-family C member 8): implicated via orthology, IEA based on Abcc8 (Rno)
- Il6 (interleukin 6): marker via orthology, IEA based on IL6 (Hsa)
- Ppa2 (pyrophosphatase (inorganic) 2): implicated via orthology, IEA based on PPA2 (Hsa)
- Adra2b (adrenergic receptor, alpha 2b): implicated via orthology, IEA based on ADRA2B (Hsa)
- Kng1 (kininogen 1): implicated via orthology, IEA based on KNG1 (Hsa)
- Ank2 (ankyrin 2, brain): implicated via orthology, IEA based on ANK2 (Hsa)
- Trpm4 (transient receptor potential cation channel, subfamily M, member 4): marker via orthology, IEA based on Trpm4 (Rno)
- Tnf (tumor necrosis factor): marker via orthology, IEA based on Tnf (Rno)
- Atg7 (autophagy related 7): implicated via orthology, IEA based on Atg7 (Rno)
- Itgb3 (integrin beta 3): implicated via orthology, IEA based on ITGB3 (Hsa)
- Dynll1 (dynein light chain LC8-type 1): marker via orthology, IEA based on Dynll1 (Rno)
- Ccl5 (C-C motif chemokine ligand 5): marker via orthology, IEA based on Ccl5 (Rno)
- Ep300 (E1A binding protein p300): marker via orthology, IEA based on EP300 (Hsa)
- Kng2 (kininogen 2): implicated via orthology, IEA based on KNG1 (Hsa)

Disease: cardiac arrest
A congestive heart failure characterized by a sudden stop in effective blood circulation due to the failure of the heart to contract effectively or at all.
Identifier: DOID:0060319
Synonyms: Asystole; asystoles; Cardiopulmonary Arrest; circulatory arrest; heart arrest
Parent terms: is a congestive heart failure
